Organism: Homo sapiens
Source: Harmonizome dataset COSMIC Cell Line Gene CNV Profiles
Set type: cell line
Association: gene-cell line associations by copy number variation of gene across cell lines
Measurement: copy number variation by microarray

High copy number (9):
MIR1206 MIR1207 MIR1205 MIR1208 LINC02912 CCAT1 POU5F1B MIR1204 PVT1

Low copy number (9):
LOC100288637, ARHGAP11B, ULK4P1, TMPRSS11E, LOC388692, FTHL18P, FAM47C, CNTNAP3B, CES1P1

Gene set: ASH-3
cell line derived from -666 (Catalogue of Somatic Mutations In Cancer)
